hsa-miR-411-3p
Homo sapiens, DIANA-TarBase v9

Targets supported by HITS-CLIP (172):
PAK2, KNTC1, MGAT4A, GPM6B, NUP205, SNX2, BAZ1B, ZFHX3, TGOLN2, NKAIN2, PPIG, TMTC2, MINDY2, MAST4, LIN9, RBBP7, ING1, TMEM144, CEP120, PURA, LRPPRC, PEBP1, WNK1, SCAMP1, ANK3,
UCHL3, NDUFAF5, HHIP, NCOA1, EIF5B, CLCC1, CAND1, ACTR10, CCPG1, DUSP1, BRAF, RRAGB, STC2, HTT, MEF2D, MAP1B, NUDT11, BCLAF1, ITCH, ATP2B4, ARHGAP35, KCMF1, NPC1, NR4A3, MFSD2A,
TMPO, CACNB2, PSIP1, SNX27, PSME3, PABPN1, UTRN, KDM4A, IPO11, ENSG00000289720, MTMR10, NEDD4L, PPIP5K2, HELZ, DDX10, SYTL2, FGF14, TCF12, NBAS, SHOC2, SBNO1, DGKH, VTA1, DCK, STAM,
CTNND1, SAMD4A, CEP350, COX20, SOCS7, BMPR2, FER, RIN2, ZFAND3, FSTL1, CREBRF, GSR, HP1BP3, RBM34, WNT2B, CIT, PHC3, TMX2-CTNND1, NBEA, PEX13, RNF11, GAB1, KBTBD2, ABHD10, MAP4K4,
ANKRD17, HNRNPH3, RAB21, NUFIP2, NSUN3, TMEM33, UNC13C, GPR137C, RGMA, BHLHE41, MTMR2, FAM162B, SYNGR3, BCL2L2-PABPN1, MLLT6, MTO1, TMOD3, SYNJ1, PRKCE, SCN1A, UBA3, SLF1, ENSG00000266086, FNDC3B, DARS1,
RALA, FN1, FAM174A, AHCTF1, HEG1, SPRTN, OPCML, BIRC6, PARP14, DNAJC10, SAT1, CREB1, DDX46, RAB12, C5orf24, AFF3, LMBRD2, FLRT3, PHIP, ETNK1, CPEB4, PSMC2, ATP6V1H, KBTBD7, JAZF1,
GIPC1, SPECC1L, UBR3, UBR4, RAB14, FUBP1, HSPA4L, KRR1, SYNPR, ARL6IP5, B3GLCT, FAR1, LYPLA1, STT3B, ANK2, LARP4B, TSPAN7, RHOB, TLCD5, AAK1, SPECC1L-ADORA2A, SMURF1
